Charcot-Marie-Tooth disease axonal type 2V
Homo sapiens, GenCC gene-disease validity submissions

Identifier: MONDO:0014665

Genes (1):
- NAGLU (N-acetyl-alpha-glucosaminidase): limited (autosomal dominant, Labcorp Genetics (formerly Invitae)) PMID:282780 PMID:25818867; supportive (autosomal dominant, Orphanet) PMID:25818867; strong (autosomal dominant, PanelApp Australia) PMID:8650226 PMID:25818867
